Relations of Homo sapiens MORN4 in curated interaction databases, through Pathway Commons

MORN4 interacts with APOA5 (IntAct/BioGRID) [PMID 32296183]; BEND3 (IntAct/BioGRID) [PMID 25416956, 32296183]; CRTAC1 (IntAct/BioGRID) [PMID 25416956]; DNAJC9 (IntAct/BioGRID) [PMID 32296183]; EXOSC8 (IntAct/BioGRID) [PMID 25416956, 32296183]; F2RL1 (IntAct/BioGRID) [PMID 28298427]; GOPC (IntAct/BioGRID) [PMID 25416956]; GUCD1 (IntAct/BioGRID) [PMID 32296183]; HMMR (IntAct/BioGRID) [PMID 25416956, 31515488, 32296183]; INO80E (IntAct/BioGRID) [PMID 25416956]; KRT25 (IntAct/BioGRID) [PMID 32296183]; KRT27 (IntAct/BioGRID) [PMID 32296183]; MAGI2 (IntAct/BioGRID) [PMID 32296183]; MYO3A (IntAct) [PMID 25822849]; NUTM1 (IntAct/BioGRID) [PMID 25416956, 32296183]; NUTM2F (BioGRID) [PMID 25416956, 32296183]; NYAP2 (IntAct/BioGRID) [PMID 25416956, 33961781]; PLAGL2 (IntAct/BioGRID) [PMID 32296183]; RANBP3 (BioGRID) [PMID 25416956, 32296183, 33961781]; RHOQ (IntAct/BioGRID) [PMID 32296183]; SEPTIN11 (IntAct/BioGRID) [PMID 32296183]; SEPTIN6 (IntAct/BioGRID) [PMID 25416956, 32296183]; SNCB (IntAct/BioGRID) [PMID 32296183, 32814053]; SSX2IP (IntAct/BioGRID) [PMID 25416956, 32296183]; SYTL2 (IntAct/BioGRID) [PMID 32296183].
MORN4 interacts with TCF12 (IntAct/BioGRID) [PMID 25416956, 32296183]; TCF4 (IntAct/BioGRID) [PMID 25416956, 32296183]; TRIM23 (IntAct/BioGRID) [PMID 25416956, 32296183]; TRIM44 (IntAct/BioGRID) [PMID 32296183]; UEVLD (BioGRID) [PMID 33961781]; WASHC1 (BioGRID) [PMID 32296183]; WBP11 (IntAct/BioGRID) [PMID 32296183]; ZNF131 (IntAct/BioGRID) [PMID 32296183].